Hyperemesis Gravidarum
Homo sapiens, Rat Genome Database disease ontology annotations

Intractable VOMITING that develops in early PREGNANCY and persists. This can lead to DEHYDRATION and WEIGHT LOSS.

Identifier: DOID:9007105
Synonyms: Pernicious Vomiting of Pregnancy; Pregnancy Pernicious Vomiting
Parent terms: is a Morning Sickness
Evidence codes: IAGP association of genotype and phenotype

Genes annotated directly (10):
- COL1A1 (collagen type I alpha 1 chain): IAGP from ClinVar PMID:12362985
- MVK (mevalonate kinase): IAGP from ClinVar PMID:10369261
- HEXB (hexosaminidase subunit beta): IAGP from ClinVar PMID:25741868
- GDF15 (growth differentiation factor 15): IAGP from ClinVar | susceptibility, IAGP from OMIM
- SELENON (selenoprotein N): IAGP from ClinVar PMID:12192640; IAGP from ClinVar PMID:17576681; IAGP from ClinVar PMID:25741868
- UGP2 (UDP-glucose pyrophosphorylase 2): IAGP from ClinVar PMID:25741868
- PSMB9 (proteasome 20S subunit beta 9): IAGP from ClinVar PMID:25741868
- CCDC39 (coiled-coil domain 39 molecular ruler complex subunit): IAGP from ClinVar PMID:16199547
- MRTFB (myocardin related transcription factor B): IAGP from ClinVar PMID:25741868
- PUS7 (pseudouridine synthase 7): IAGP from ClinVar PMID:25741868
